Compound: DILAZEP
Species: Homo sapiens
Database: DGIdb

Targets (5):
- ATAD5 (ATPase family AAA domain containing 5): DTC
- CYP3A4 (cytochrome P450 family 3 subfamily A member 4): DTC
- NFE2L2 (NFE2 like bZIP transcription factor 2): DTC
- SLC29A1 (solute carrier family 29 member 1 (Augustine blood group)): inhibitor; GuideToPharmacology
- THPO (thrombopoietin): DTC
